Set: regulation of cell migration (GO:0030334)
Species: Danio rerio
Database: FishEnrichr library GO Biological Process 2018
Set type: genes annotated to a Gene Ontology biological process

Genes (51):
amot, arhgap4a, arhgap4b, arpin, arrb2a, arrb2b, churc1, cxcl12a, cxcl12b, fgf1a, fgf3, fgf8a, hace1, hgfa, pdgfc, pdgfd, ptk2aa, ptp4a1, rhoca, rhocb, rnd1a, rnd1b, rnd3a, rnd3b, robo4,
sema3aa, sema3ab, sema3b, sema3c, sema3d, sema3e, sema3g, sema3h, sema4c, sema4d, sema4e, sema5a, sema6bb, sema6cb, sema6d, si:ch211-113g11, si:ch211-127b11, si:dkey-183c2, si:dkey-49n23, si:dkeyp-69c1, srgap1a, srgap1b, thy1, tmsb1, tmsb2,
tmsb4x
